microRNA set: GO0001514 selenocysteine incorporation
Species: Mus musculus
Database: miEAA, miRWalk GO mature

microRNAs (1):
mmu-miR-124-3p
